Organism: Dictyostelium discoideum
Source: Gene Ontology annotations
Aspect: cellular component
Evidence codes: IEA electronic annotation

Genes annotated directly (1):
- vatE (vacuolar H+-ATPase E subunit): part of, IEA

Further genes annotated to more specific terms (6):
- vatF (vacuolar H+ ATPase F subunit)
- vatH (vacuolar ATP synthase subunit H)
- vatC (H(+)-transporting ATPase)
- DDB_G0277971 (vacuolar ATP synthase subunit G)
- vatA (vacuolar H+-ATPase A subunit)
- vatB (vacuolar H+ ATPase B subunit)

GO term: proton-transporting two-sector ATPase complex, catalytic domain
A protein complex that forms part of a proton-transporting two-sector ATPase complex and catalyzes ATP hydrolysis or synthesis. The catalytic domain (F1, V1, or A1) comprises a hexameric catalytic core and a central stalk, and is peripherally associated with the membrane when the two-sector ATPase is assembled.
Identifier: GO:0033178
Parent terms: is a membrane protein complex; part of proton-transporting two-sector ATPase complex
Child terms with annotated genes: proton-transporting V-type ATPase, V1 domain (7)
